Organism: Mus musculus
Source: miEAA, NPInter mature

microRNAs (6):
mmu-miR-181a-5p, mmu-miR-181b-5p, mmu-miR-181c-5p, mmu-miR-181d-5p, mmu-miR-362-5p, mmu-miR-500-3p

microRNA set: NONMMUG005709
